# NFE2 (nuclear factor, erythroid 2)

Organism: Homo sapiens
Source: DoRothEA
Confidence scale: A (highest, curated) to E (lowest, predicted from motifs or co-expression)

Confidence C, positive mode of regulation (48):
MAP2K3 PIK3AP1 CAMK2G DST ARID1A EFHB INPP5D NABP1 SNX29 ADCK1 DENND3 RGS3 SH3BP5 EGLN3 FHAD1 SLC25A37 TBXAS1 ERGIC1 TBXA2R PTK2 FOXK1 PTPRE SH2D6 PRR5 FYB1
SCARB1 RERE UBC GNA12 PLB1 ADGRV1 GCLC STK40 DYSF PISD MICAL2 RREB1 TNS1 STK10 MAP4 SH3TC1 PRDM10 SEMA4D ZSCAN31 ZBTB20 PRKCB KCNMA1 DAB2IP
